Organism: Homo sapiens
Source: miEAA, miRTarBase mature

microRNAs (34):
- hsa-miR-1224-5p
- hsa-miR-129-5p
- hsa-miR-1304-5p
- hsa-miR-137-3p
- hsa-miR-16-5p
- hsa-miR-19a-5p
- hsa-miR-19b-1-5p
- hsa-miR-19b-2-5p
- hsa-miR-3150b-3p
- hsa-miR-3187-3p
- hsa-miR-3663-5p
- hsa-miR-371b-5p
- hsa-miR-372-5p
- hsa-miR-373-5p
- hsa-miR-378a-5p
- hsa-miR-3915
- hsa-miR-4435
- hsa-miR-4689
- hsa-miR-4755-3p
- hsa-miR-4781-3p
- hsa-miR-4784
- hsa-miR-548s
- hsa-miR-5691
- hsa-miR-588
- hsa-miR-6131
- hsa-miR-616-5p
- hsa-miR-6759-3p
- hsa-miR-6782-3p
- hsa-miR-6805-3p
- hsa-miR-6843-3p
- hsa-miR-6848-3p
- hsa-miR-6858-5p
- hsa-miR-6885-3p
- hsa-miR-8055

microRNA set: TRMT10C
